# syndromic X-linked intellectual disability Turner type

Organism: Homo sapiens
Source: Alliance of Genome Resources disease annotations
Evidence codes: IAGP association of genotype and phenotype

A syndromic X-linked intellectual disability characterized by moderate to severe intellectual deficit in boys and moderate intellectual deficit in girls, macrocephaly, and holoprosencephaly present in some cases that has material basis in mutation in the HUWE1 gene on chromosome Xp11.22.

Associated genes (1):
- HUWE1 (HECT, UBA and WWE domain containing E3 ubiquitin protein ligase 1): implicated, IAGP

Identifier: DOID:0060811
Synonyms: Brooks-Wisniewski-Brown syndrome; HUWE1-related condition; JMS; Juberg-Marsidi mental retardation syndrome; Juberg-Marsidi syndrome; mental retardation and macrocephaly syndrome
Parent terms: is a syndromic X-linked intellectual disability; is a X-linked recessive disease; is a syndrome; is a Facies; is a Macrocephaly; is a Growth Disorders; is a Muscle Spasticity
